Organism: Mus musculus
Source: miEAA, miRWalk GO mature

microRNAs (8):
- mmu-miR-541-5p
- mmu-miR-362-5p
- mmu-miR-301b-3p
- mmu-miR-340-5p
- mmu-miR-324-3p
- mmu-miR-425-5p
- mmu-miR-19b-3p
- mmu-miR-17-5p

microRNA set: GO0016812 hydrolase activity acting on carbon nitrogen but not peptide bonds in cyclic amides
